Diamond-Blackfan anemia 20
Rattus norvegicus, Rat Genome Database disease ontology annotations

A Diamond-Blackfan anemia that has material basis in heterozygous mutation in the RPS15A gene on chromosome 16p12.3.

Identifier: DOID:0111891
Synonyms: DBA20; RPS15A-related Diamond-Blackfan anemia
Parent terms: is a autosomal dominant disease; is a Diamond-Blackfan anemia
Evidence codes: ISO sequence orthology

Genes annotated directly (1):
- Rps15a (ribosomal protein S15a): ISO from ClinVar; ISO from OMIM
